Organism: Homo sapiens
Source: Harmonizome dataset TISSUES Text-mining Tissue Protein Expression Evidence Scores
Set type: tissue
Association: protein-tissue associations from automated text-mining of biomedical literature
Measurement: association by text-mining

Genes (454):
NPPA, HCN4, REN, SCN5A, GJA5, HCN2, GJC1, HCN1, GJA1, PLN, TBX3, SHOX2, ACE, HRH2, RYR2, NPPB, TBX18, ADRB2, KCNA5, ADRB1, PCLAF, EDN1, TNNT2, CA5B, AVP,
KCNJ5, USH1G, PHGDH, ANK2, NPY, CALCA, ADCY2, PDZK1IP1, CACNA1G, ACHE, EDNRA, ALB, PAAF1, TNNI3, ADM, KCNQ1, PLAT, DNAH8, TH, HCN3, ISL1, CHAT, ADORA1, PDSS1, TAC1,
PTP4A1, CHRM2, CASQ2, NKX2-5, RPIA, KNG1, KCNJ2, MICU2, MYL1, CASQ1, CNTN3, TBX1, POPDC2, CPB1, PITX2, NOS3, CCNA2, CRP, NOTCH1, SST, TBX2, KCNJ3, MME, GATA4, MLX,
ERG, F2, RALA, GAP43, DNAJC5, SRA1, NPR3, MYH6, ETV3, TBX5, LBR, RARS1, THOP1, PIK3C2A, GUCY2C, MAVS, RGS6, NPR1, BCHE, SLC35B2, C18orf54, IL6, SERPINC1, KAT2B, EDN3,
CASK, SHOX, VIP, ADO, ERAS, NPPC, KCNE2, INS, BMP10, HBA2, POMC, IVL, COLQ, ATG4A, SLC8A1, F3, ATG4D, IARS1, MMP9, KLHL27, HOMEZ, TRPM4, GAPDH, UTS2, ZFPM2,
RYR1, TIMP4, HRH1, CNGB1, LATS2, TBX20, PLD5, MSTO1, BACE2, CALM3, CALM2, CALM1, LRCH1, PANK4, SARS1, SELP, RGS4, INA, HSPA4, TP53INP1, DUOXA1, FBXO17, TIMP1, NANP, KCNE3,
AFP, KCNN2, GPANK1, MB, KCNJ8, F5, DNAI1, PWP1, GAPVD1, ECI1, ATP2A2, DLL1, MEGF9, PRAC1, CMA1, ZCCHC7, HRH3, DBH, RAP2A, ATP1A3, PRPSAP1, CACNA1C, HBA1, HTR3A, IPPK,
HBE1, EMD, CD59, MGAM, GNA15, PIDD1, TPTE, POPDC1, MEF2A, GNA11, SKAP2, NPS, PODXL, PHYHIP, GNAI2, MNAT1, CPLX4, TK2, ADRB3, GCG, MON1A, TNF, PDE4A, SOD2, AGT,
SLC38A4, SON, PER1, PRL, MEF2D, DECR1, ANK1, PHF12, B3GAT1, HTR1D, MYL7, ACOT7, SAMD8, KCNB2, KCNA4, CPSF4, CACNB1, PATE1, VWF, SCN8A, GIN1, KCNH2, KCNJ11, F9, ARL15,
ANK3, FOS, RYR3, S1PR3, ATP1A4, AGTR1, SLN, CINP, SCN3B, SH3BP5, ACE2, HSPB3, KCNAB3, TMEM43, GOT2, ENO2, NCBP1, SHD, ADCYAP1, COX5A, KCNN3, UBE2D3, CSNK2A2, KCNK6, SACS,
ACOT13, PRKACA, GJA4, PPA2, GOT1, USP8, HSPD1, SMOX, RGS2, PKN2, RIC8A, MEF2C, KCNJ12, GNAL, CASP3, DNTT, TIMP3, C4A, KCNE1, CSRP3, NTS, HAND1, PTCH1, F8, KCNJ6,
ADCY6, EXOSC10, BLVRA, HELZ, ATP1A1, MMP2, LRPAP1, CA2, KMT2A, MYL3, ITGA2B, TADA3, KCNA6, FGD1, KCND3, DR1, KCNE4, CACNB2, PLG, TRPV1, ADGRV1, PNMT, UTS2R, PDCL3, HTR1B,
SDCBP, SSX2IP, YME1L1, LST1, AKT1, PYGB, MASP1, PYGL, WT1, HAND2, PDE5A, ACTB, SYP, PYGM, ADA, SET, ATRX, SLC22A16, IGLV9-49, AHSA1, MYL2, SLC18A3, KCNA2, KCNJ4, CACNA1H,
DPT, ADRA2B, LOXL2, SMUG1, CD34, KIR2DL4, ACTG1, LCK, SLC22A20P, MYOZ1, TERF2, CACNA1D, AKR1B1, KRT86, HHAT, PRKAR1A, C1QTNF5, HTR2B, BANP, LPXN, RHOA, RAMP3, IRX5, RRBP1, GDF1,
LRRC38, EHMT1, SEMA6C, LVRN, IL10, AMY2A, LARGE2, LIG3, FMO1, CS, PRB3, MARCHF1, HLA-DOB, SPATA21, THBD, DLEC1, PTPRN2, KCNN1, CHRM3, IRX4, SCN3A, ATP5F1A, PF4, MAPT, GFRA2,
TRPC1, FOXF2, S1PR1, AFG2A, MINK1, EFNA3, RGS5, SYCP3, FBLN1, ANXA6, CNR1, FXYD5, CAV3, ADCY1, HAUS3, DMPK, RRAD, PRKAG2, COL3A1, S1PR2, REST, SETD7, PTGIS, NPTXR, RCAN2,
SLC25A1, IGLV3-10, ARR3, TMEM51, WRAP73, DNPH1, GJA3, THEM5, TMOD1, KCNG1, HES4, RERE, CTRC, PDE2A, RASA1, GJA8, CLCN2, BARX1, SSB, NRTN, APP, INVS, COX8A, NECTIN1, SCN1B,
MYBPC2, RXRA, TXNRD2, GJB3, CD2, KCNA1, ITPR1, MBTPS1, PKP2, ID2, PAK1, KCNAB1, PDPN, ACTN2, PARVA, PRKCSH, KL, ARID1A, THBS4, MIR21, MMUT, PTPN1, MAP3K12, PIK3CA, GATA5,
SCN10A, SAG, PDE1A, SLURP1

Set: right atrium
The right atrium receives deoxygenated blood from the body through the vena cava and pumps it into the right ventricle which then sends it to the lungs. (BRENDA Tissue and Enzyme Source Ontology, BTO_0001703)
